Compound: 4-aminophenol
Species: Homo sapiens
Database: DSigDB
Evidence: text mining of abstracts

Genes named with it (5):
- CYLD (CYLD lysine 63 deubiquitinase): PMID 20943225, 23901511, 24714959, 22549475, 22508562, 22508188
- CYP2C8 (cytochrome P450 family 2 subfamily C member 8): PMID 21673282, 22328583, 22328583, 22328583, 22328583, 22328583
- SERPING1 (serpin family G member 1): PMID 20377110, 22193715, 20627701, 22299312, 21262094, 22729959
- TNF (tumor necrosis factor): PMID 20813690, 20813690, 20645524, 23983360, 23983360
- TYR (tyrosinase): PMID 21191761, 23023989, 22908626, 24642204, 20355321
